Organism: Homo sapiens
Source: MSigDB 2026.2.Hs, GO biological process

Members (8):
- RUNX1 (RUNX family transcription factor 1)
- PRDM16 (PR/SET domain 16)
- ADIPOQ (adiponectin, C1Q and collagen domain containing)
- CEACAM1 (CEA cell adhesion molecule 1)
- INPP5D (inositol polyphosphate-5-phosphatase D)
- C1QC (complement C1q C chain)
- TRIB1 (tribbles pseudokinase 1)
- RARA (retinoic acid receptor alpha)

Set: GOBP_NEGATIVE_REGULATION_OF_GRANULOCYTE_DIFFERENTIATION
negative regulation of granulocyte differentiation
Exact source: GO:0030853
